Disease: essential tremor
Species: Homo sapiens
Database: Rat Genome Database disease ontology annotations
Description: A movement disorder that causes involuntary tremors, especially in the hands. It occurs alone without other neurological signs and symptoms.
Identifier: DOID:4990
Synonyms: benign essential tremor; benign essential tremors; essential tremors; familial tremor; familial tremors; hereditary essential tremor
Parent terms: is a Tremor
Child terms with annotated genes: essential tremor 6 (3); essential tremor 1 (34); essential tremor 4 (1); essential tremor 5 (1)
Evidence codes: EXP inferred from experiment; IAGP association of genotype and phenotype; ISO sequence orthology

Genes annotated directly (8):
- DNAJC13 (DnaJ heat shock protein family (Hsp40) member C13): IAGP from ClinVar; IAGP from ClinVar PMID:24218364
- DRD3 (dopamine receptor D3): IAGP from ClinVar PMID:1362221; IAGP PMID:16650084 | treatment, ISO PMID:26459182
- GABRA1 (gamma-aminobutyric acid type A receptor subunit alpha1): EXP from CTD PMID:15765150
- GSTP1 (glutathione S-transferase pi 1): EXP from CTD PMID:18215156
- HNMT (histamine N-methyltransferase): IAGP PMID:18543121
- KCNN2 (potassium calcium-activated channel subfamily N member 2): ISO PMID:28917524
- LINGO1 (leucine rich repeat and Ig domain containing 1): EXP from CTD PMID:19182806
- MYO6 (myosin VI): IAGP from ClinVar PMID:12687499

Genes annotated directly: IAGP from ClinVar (16):
MS4A14, PLA2G3, ABCA13, FAM228B, TENM4, OR6C1, TMEM230, FTL, GABRR2, KCNH8, GEMIN5, TRPC3, OR5K3, OR5K4, TGM4, CAPN6

Shown not to apply (2):
- HNMT : no association, IAGP PMID:19773194
- MAPT (microtubule associated protein tau): no association, IAGP PMID:22911817

Further genes annotated to more specific terms (37):
SCN4A, ADCY5, HCN2, TRIO, PNPLA6, ZNF865, KDM6A, MORC2, ATP1A3, ZFYVE26, TSPEAR, ABCA4, ERCC4, STXBP1, SHANK3, ITPR1, TLL2, FUS, VPS13A, NOTCH2NLC, SPTBN2, MAGEL2, PDZD4, MT-TK, EYA1,
AFF2, DHX37, KMT2D, IMMT, ATP7B, TH, SPOP, COL6A3, SPG11, EBF3, GLI2, WFS1
